Relations of Homo sapiens PIK3R3 in MSigDB transcription factor motif sets, through Pathway Commons

PIK3R3 has its expression controlled by AHR; ATP12A; BPTF; CDC5L; CDX2; E2F1; GATA1; HNF4A; IL10; IRF8; KLF12; LEF1; LHX3; MEF2A; MEIS1; MYB; NFIL3; NKX2-1; PAX8; POU1F1; POU2F1; POU3F1; PRRX2; REL; RUNX2.
PIK3R3 has its expression controlled by SMAD3; SPI1; STAT1; STAT2; TFDP1; TGIF1; VSX1; ZEB1.